Pituitary Stalk Interruption Syndrome
Homo sapiens, Rat Genome Database disease ontology annotations

Pituitary stalk interruption syndrome (PSIS) is a congenital abnormality of the pituitary that is responsible for pituitary deficiency and is usually characterized by the triad of a very thin or interrupted pituitary stalk, an ectopic (or absent) posterior pituitary (EPP) and hypoplasia or aplasia of the anterior pituitary visible on MRI. (MedGen)

Identifier: DOID:9004030
Synonyms: PSIS
Parent terms: is a syndrome; is a pituitary gland disease
Evidence codes: IAGP association of genotype and phenotype

Genes annotated directly (20):
- ARID1B (AT-rich interaction domain 1B): IAGP from ClinVar PMID:25741868
- CDON (cell adhesion associated, oncogene regulated): IAGP from ClinVar PMID:25741868
- CHD7 (chromodomain helicase DNA binding protein 7): IAGP from ClinVar PMID:25741868
- DMXL2 (Dmx like 2): IAGP from ClinVar PMID:25741868
- DNMT1 (DNA methyltransferase 1): IAGP from ClinVar PMID:25741868
- FANCD2 (FA complementation group D2): IAGP from ClinVar PMID:25741868
- FGFR3 (fibroblast growth factor receptor 3): IAGP from ClinVar PMID:25741868
- GLI2 (GLI family zinc finger 2): IAGP from ClinVar PMID:25741868
- KISS1R (KISS1 receptor): IAGP from ClinVar PMID:25741868
- LHX9 (LIM homeobox 9): IAGP from ClinVar PMID:25741868
- NBAS (NBAS subunit of NRZ tethering complex): IAGP from ClinVar PMID:25741868
- NSMF (NMDA receptor synaptonuclear signaling and neuronal migration factor): IAGP from ClinVar PMID:25741868
- PITX2 (paired like homeodomain 2): IAGP from ClinVar PMID:25741868
- PMM2 (phosphomannomutase 2): IAGP from ClinVar PMID:25741868
- RAF1 (Raf-1 proto-oncogene, serine/threonine kinase): IAGP from ClinVar PMID:25741868
- ROBO1 (roundabout guidance receptor 1): IAGP from ClinVar PMID:25741868
- SLX4 (SLX4 structure-specific endonuclease subunit): IAGP from ClinVar PMID:25741868
- SMARCA2 (SWI/SNF related BAF chromatin remodeling complex subunit ATPase 2): IAGP from ClinVar PMID:25741868
- SOX11 (SRY-box transcription factor 11): IAGP from ClinVar PMID:25741868
- TBCE (tubulin folding cofactor E): IAGP from ClinVar PMID:25741868
